carboxylic ester hydrolase activity
Caenorhabditis elegans, Gene Ontology annotations

Catalysis of the hydrolysis of a carboxylic ester bond.

Identifier: GO:0052689
Parent terms: is a hydrolase activity, acting on ester bonds
Child terms with annotated genes: aminoacyl-tRNA deacylase activity (8); 1-alkyl-2-acetylglycerophosphocholine esterase activity (2); peptidyl-tRNA hydrolase activity (3); arylesterase activity (5); cholinesterase activity (3); A2-type glycerophospholipase activity (17); sterol ester esterase activity (3); triacylglycerol lipase activity (6); 6-phosphogluconolactonase activity (1); short-chain carboxylesterase activity (2); monoacylglycerol lipase activity (4); retinyl-palmitate esterase activity (2); protein methylesterase activity (1); diphthine methylesterase activity (1); carboxylesterase activity (21); A1-type glycerophospholipase activity (5)
Aspect: molecular function
Evidence codes: IBA biological aspect of ancestor; IEA electronic annotation

Genes annotated directly: enables, IBA (10):
abhd-11.1, abhd-11.2, abhd-5.1, abhd-5.2, lid-1, mec-6, poml-1, poml-2, poml-3, poml-4

Genes annotated directly: enables, IEA (6):
trcs-1, nte-1, nte-2, nceh-1, F16F9.4, T09B9.1

Further genes annotated to more specific terms (70):
- B0524.2 (PNPLA domain-containing protein)
- abhd-12 (Serine aminopeptidase S33 domain-containing protein)
- dagl-2 (sn-1-specific diacylglycerol lipase)
- Y69A2AL.2 (Phospholipase A2)
- aars-2 (Alanine--tRNA ligase, cytoplasmic)
- ace-3 (Carboxylic ester hydrolase)
- cest-32 (Carboxylic ester hydrolase)
- cest-30 (Carboxylic ester hydrolase)
- C07E3.9 (Phospholipase A2)
- hosl-1 (Hormone-sensitive lipase)
- cest-34 (Carboxylic ester hydrolase)
- glp-4 (Valine--tRNA ligase)
- cest-33 (Esterase cest-33)
- lars-1 (Leucine--tRNA ligase)
- cest-28 (Carboxylic ester hydrolase)
- B0478.3 (uncharacterized protein)
- paf-2 (Platelet-activating factor acetylhydrolase homolog 2)
- iars-1 (Isoleucine--tRNA ligase, cytoplasmic)
- mrpl-58 (Large ribosomal subunit protein mL62)
- ipla-3 (Phospholipase A(2);phospholipase A2)
- pqn-68 (D-aminoacyl-tRNA deacylase)
- ipla-2 (Intracellular phospholipase A2)
- F11C1.4 (Lipid droplet-associated hydrolase)
- iars-2 (isoleucine--tRNA ligase)
- cest-26 (Carboxylic ester hydrolase)
- aars-1 (Alanine--tRNA ligase, mitochondrial)
- cest-7 (Carboxylic ester hydrolase)
- faah-4 (Monoglyceride lipase faah-4)
- Y57G11C.3 (Putative 6-phosphogluconolactonase)
- ath-1 (palmitoyl-protein hydrolase)
- Y52B11A.8 (Phospholipase A2-like protein Y52B11A.8)
- F44B9.10 (Phospholipase A2)
- dph-7 (WD_REPEATS_REGION domain-containing protein;methylated diphthine methylhydrolase)
- C03H5.4 (Phospholipase A2)
- ace-1 (Acetylcholinesterase 1)
- ipla-4 (phospholipase A2)
- ipla-1 (Intracellular phospholipase A1)
- C31H1.5 (Phospholipase A(2))
- vars-1 (valine--tRNA ligase)
- cest-24 (Carboxylic ester hydrolase)
- cest-35.2 (Carboxylic ester hydrolase)
- B0464.9 (putative protein phosphatase methylesterase 1)
- cest-8 (Carboxylic ester hydrolase)
- cest-17 (Carboxylic ester hydrolase)
- ges-1 (Gut esterase 1)
- ipla-7 (PNPLA domain-containing protein)
- abhd-3.1 (AB hydrolase-1 domain-containing protein)
- cest-9.2 (Carboxylic ester hydrolase)
- atgl-1 (PNPLA domain-containing protein;Patatin-like phospholipase domain-containing protein atgl-1)
- cest-35.1 (Carboxylic ester hydrolase)
- F26A3.1 (Lipid droplet-associated hydrolase)
- Y94H6A.12 (peptidyl-tRNA hydrolase)
- ipla-6 (PNPLA domain-containing protein)
- F37A4.1 (alpha/beta hydrolase)
- cest-3 (Carboxylic ester hydrolase)
- cest-27 (Carboxylic ester hydrolase)
- paf-1 (1-alkyl-2-acetylglycerophosphocholine esterase)
- lipl-4 (Lipase lipl-4)
- abhd-3.2 (AB hydrolase-1 domain-containing protein;Protein abhd-3.2)
- cest-13 (Carboxylic ester hydrolase)
- H23N18.5 (Venom protein)
- C45B2.6 (phospholipase A2)
- cest-31 (Carboxylic ester hydrolase)
- F35C11.5 (Phospholipase A2)
- cest-1.2 (Carboxylic ester hydrolase)
- D1054.1 (PNPLA domain-containing protein)
- cest-25 (Carboxylesterase type B domain-containing protein)
- W04G3.10 (Phospholipase A(2))
- C24G6.8 (putative peptidyl-tRNA hydrolase 2)
- cest-1.1 (Carboxylic ester hydrolase)
